Organism: Homo sapiens
Source: miEAA, NPInter mature

microRNAs (14):
hsa-miR-1236-3p, hsa-miR-1247-5p, hsa-miR-125a-3p, hsa-miR-204-5p, hsa-miR-211-5p, hsa-miR-329-3p, hsa-miR-362-3p, hsa-miR-483-3p, hsa-miR-497-3p, hsa-miR-512-3p, hsa-miR-762, hsa-miR-877-3p, hsa-miR-99a-3p, hsa-miR-99b-3p

microRNA set: HPR
